# MP_INCREASED_DIAMETER_OF_LONG_BONES

Organism: Mus musculus
Source: MSigDB 2026.2.Mm, Mammalian Phenotype Ontology

increased width of the cross-sectional distance that extends from one lateral edge of a long bone, through its center and to the opposite lateral edge

Members (36):
- Acp5 (acid phosphatase 5, tartrate resistant)
- Ank (progressive ankylosis)
- Cd44 (CD44 antigen)
- Cdkn1c (cyclin dependent kinase inhibitor 1C)
- Chst11 (carbohydrate sulfotransferase 11)
- Cnn1 (calponin 1)
- Col11a1 (collagen, type XI, alpha 1)
- Col2a1 (collagen, type II, alpha 1)
- Ctsk (cathepsin K)
- Cxxc5 (CXXC finger 5)
- Dmp1 (dentin matrix protein 1)
- Fgf9 (fibroblast growth factor 9)
- Fgfr3 (fibroblast growth factor receptor 3)
- Gli3 (GLI-Kruppel family member GLI3)
- Gusb (glucuronidase, beta)
- Hoxa11 (homeobox A11)
- Hspg2 (perlecan (heparan sulfate proteoglycan 2))
- Ids (iduronate 2-sulfatase)
- Idua (iduronidase, alpha-L)
- Lrp4 (low density lipoprotein receptor-related protein 4)
- Nbr1 (NBR1, autophagy cargo receptor)
- Npr2 (natriuretic peptide receptor 2)
- Phex (phosphate regulating endopeptidase homolog, X-linked)
- Pkdcc (protein kinase domain containing, cytoplasmic)
- Prickle1 (prickle planar cell polarity protein 1)
- Pthlh (parathyroid hormone-like peptide)
- Rbl1 (RB transcriptional corepressor like 1)
- Sfrp4 (secreted frizzled-related protein 4)
- Slc10a7 (solute carrier family 10 (sodium/bile acid cotransporter family), member 7)
- Socs2 (suppressor of cytokine signaling 2)
- Tent5a (terminal nucleotidyltransferase 5A)
- Thra (thyroid hormone receptor alpha)
- Tnfrsf11a (tumor necrosis factor receptor superfamily, member 11a, NFKB activator)
- Tnfrsf11b (tumor necrosis factor receptor superfamily, member 11b (osteoprotegerin))
- Tnfsf11 (tumor necrosis factor (ligand) superfamily, member 11)
- Zbtb16 (zinc finger and BTB domain containing 16)

Exact source: MP:0008151
